# TOB2

Organism: Homo sapiens
Source: miEAA, NPInter mature

microRNAs (83):
- hsa-miR-106b-3p
- hsa-miR-122-3p
- hsa-miR-126-3p
- hsa-miR-129-2-3p
- hsa-miR-130b-3p
- hsa-miR-1321
- hsa-miR-1323
- hsa-miR-133a-3p
- hsa-miR-133b
- hsa-miR-143-3p
- hsa-miR-147a
- hsa-miR-182-3p
- hsa-miR-18a-3p
- hsa-miR-19a-3p
- hsa-miR-19b-1-5p
- hsa-miR-19b-2-5p
- hsa-miR-205-3p
- hsa-miR-2116-3p
- hsa-miR-216b-5p
- hsa-miR-219a-1-3p
- hsa-miR-221-3p
- hsa-miR-25-3p
- hsa-miR-302a-3p
- hsa-miR-302b-3p
- hsa-miR-302c-3p
- hsa-miR-302d-3p
- hsa-miR-302e
- hsa-miR-30b-3p
- hsa-miR-3120-3p
- hsa-miR-3154
- hsa-miR-3163
- hsa-miR-3169
- hsa-miR-3173-3p
- hsa-miR-3179
- hsa-miR-32-3p
- hsa-miR-329-3p
- hsa-miR-362-3p
- hsa-miR-363-3p
- hsa-miR-367-3p
- hsa-miR-372-3p
- hsa-miR-373-3p
- hsa-miR-384
- hsa-miR-4271
- hsa-miR-4282
- hsa-miR-4287
- hsa-miR-4292
- hsa-miR-4299
- hsa-miR-4307
- hsa-miR-4314
- hsa-miR-4782-3p
- hsa-miR-488-3p
- hsa-miR-493-3p
- hsa-miR-500a-3p
- hsa-miR-501-3p
- hsa-miR-507
- hsa-miR-508-3p
- hsa-miR-509-3-5p
- hsa-miR-509-3p
- hsa-miR-515-3p
- hsa-miR-520a-3p
- hsa-miR-520b-3p
- hsa-miR-520c-3p
- hsa-miR-520d-3p
- hsa-miR-520e-3p
- hsa-miR-543
- hsa-miR-548a-3p
- hsa-miR-548e-3p
- hsa-miR-548f-3p
- hsa-miR-548g-3p
- hsa-miR-548o-3p
- hsa-miR-556-3p
- hsa-miR-557
- hsa-miR-571
- hsa-miR-574-3p
- hsa-miR-610
- hsa-miR-615-3p
- hsa-miR-663b
- hsa-miR-6766-3p
- hsa-miR-708-3p
- hsa-miR-744-3p
- hsa-miR-877-3p
- hsa-miR-92a-1-5p
- hsa-miR-92b-3p
